Organism: Homo sapiens
Source: Harmonizome dataset GO Biological Process Annotations 2015
Set type: biological process

Genes (105):
ACAA2, ADAM8, AKT1, ANGPT4, ANKRD1, AQP1, ARNT, BAD, BCL2, BMP7, BNIP3, CA9, CCNB1, CLCA1, CPEB1, CPEB2, CPEB4, CREBBP, CUL2, E2F1, EDN1, EGLN1, EGLN2, EGLN3, EGR1,
ELOB, ELOC, EP300, EPAS1, EPO, FABP1, FAM162A, FMN2, FNDC1, GATA6, GNB1, GNGT1, HIF1A, HIF1AN, HIF3A, HIGD1A, HIPK2, HMOX1, HP1BP3, HYOU1, ICAM1, IRAK1, IREB2, KCND2, KCNK3,
LMNA, MDM2, MDM4, MGARP, MT3, MTOR, MYOCD, NDRG1, NKX3-1, NPEPPS, OPRD1, P4HB, PICK1, PINK1, PMAIP1, PPARD, PPARGC1A, PRKAA1, PRKCE, PTGIS, PTGS2, RBX1, RGCC, RORA, RPS27A,
S100B, SFRP1, SIRT1, SIRT2, SLC11A2, SLC29A1, SLC2A4, SLC9A1, SRC, STC1, STC2, SUV39H1, SUV39H2, TBL2, TERT, TP53, TRPC6, TWIST1, UBA52, UBB, UBC, UBE2D1, UBE2D2, UBE2D3, UBQLN1,
UCN2, UCN3, VASN, VEGFA, VHL

Gene list: cellular response to decreased oxygen levels
Any process that results in a change in state or activity of a cell (in terms of movement, secretion, enzyme production, gene expression, etc.) as a result of a stimulus reflecting a decline in the level of oxygen. (Gene Ontology, GO_0036294)
Link: http://amigo.geneontology.org/amigo/term/GO:0036294
